Compound: H-Gly-dmP-Glu-OH
Species: Homo sapiens
Database: Probes & Drugs

Targets (7):
- GRIN1 (glutamate ionotropic receptor NMDA type subunit 1): biochemical pActivity 5.42
- GRIN2A (glutamate ionotropic receptor NMDA type subunit 2A): biochemical pActivity 5.42
- GRIN2B (glutamate ionotropic receptor NMDA type subunit 2B): biochemical pActivity 5.42
- GRIN2C (glutamate ionotropic receptor NMDA type subunit 2C): biochemical pActivity 5.42
- GRIN2D (glutamate ionotropic receptor NMDA type subunit 2D): biochemical pActivity 5.42
- GRIN3A (glutamate ionotropic receptor NMDA type subunit 3A): biochemical pActivity 5.42
- GRIN3B (glutamate ionotropic receptor NMDA type subunit 3B): biochemical pActivity 5.42
